Organism: Homo sapiens
Source: Enrichr library GWAS Catalog 2025
Set type: genes mapped to variants associated with a trait
Resource: https://www.ebi.ac.uk/gwas

Genes (9):
- PID1 (phosphotyrosine interaction domain containing 1)
- LYZL4 (lysozyme like 4)
- WWOX (WW domain containing oxidoreductase)
- ANKRD33 (ankyrin repeat domain 33)
- HUNK (hormonally up-regulated Neu-associated kinase)
- MAP3K9 (mitogen-activated protein kinase kinase kinase 9)
- ZNF706 (zinc finger protein 706)
- PRKCZ (protein kinase C zeta)
- ZFP90 (ZFP90 zinc finger protein)

Set: RESPONSE TO ANTIPSYCHOTIC TREATMENT IN SCHIZOPHRENIA (REASONING)
